Phenotype: abnormal vestibuloocular dark reflex
Species: Mus musculus
Database: Mouse Genome Informatics, Mammalian Phenotype annotations of single-gene genotypes
Description: any anomaly in the nystagmus or deviation of the eyes in response to stimulation of the vestibular system when the test is run without light
Identifier: MP:0011039
Synonyms: abnormal VORD
Parent terms: is a abnormal vestibuloocular reflex

Genes whose perturbation gives this phenotype (1):
- Pcdh15 (protocadherin 15): Pcdh15<av-3J>/Pcdh15<av-3J> PMID:15952048
